Japanese encephalitis virus envelope protein
Homo sapiens, Enrichr library Virus-Host PPI P-HIPSTer 2020

Set type: human proteins that interact, or are predicted to interact, with a virus or viral protein
Resource: http://phipster.org/

Genes (49):
BIRC2, EPHA1, BRCA1, GRB2, YWHAH, CTNNB1, LILRB1, VARS1, PSMD1, ARHGEF4, HSP90AB1, VCAM1, APP, HSPA5, BAG3, ITGA4, ESR1, SMAD3, YWHAQ, SFN, PSME3, XIAP, KIR3DS1, ATM, YWHAG,
SPTAN1, HSP90AA1, EGFR, TRIM28, CDK2, TTN, PSME2, MSN, STAT3, YWHAB, SRC, YWHAZ, CSNK2A1, LILRB2, BIRC3, HSPA4, STAT1, TP53, HSPA8, ARRB2, YWHAE, FN1, CD8A, B2M
